Organism: Homo sapiens
Source: Harmonizome dataset GeneRIF Biological Term Annotations
Set type: biological term
Association: gene-biological term associations from literature-supported statements describing functions of genes
Measurement: association by literature curation

Genes (20):
IGF1, TCF7L2, UCP2, PTPN22, PCSK1, SLC30A8, LEP, PAX6, HLA-A, INS, IGF2, ADIPOQ, HSPA5, ERO1A, KLF11, SERPINE1, CDKAL1, GCG, CTSG, PDIA2

Gene list: proinsulin
